Organism: Homo sapiens
Source: Human Phenotype Ontology gene annotations

Genes with this phenotype in their diseases (1):
- GLUL (glutamate-ammonia ligase): congenital brain dysgenesis due to glutamine synthetase deficiency (OMIM:610015, 2/2); developmental and epileptic encephalopathy 116 (OMIM:620806, 2/8)

Phenotype: Hypoglutaminemia
The concentration of glutamine in the blood circulation is below the lower limit of normal.
Identifier: HP:0500147
Synonyms: Decreased blood glutamine concentration; Decreased glutamine concentration; Decreased glutamine level; Decreased glutamine level in blood; Low blood glutamine level; Reduced glutamine concentration
Parent terms: is a Abnormal circulating glutamine concentration
